Organism: Homo sapiens
Source: Enrichr library Achilles fitness
Set type: genes whose shRNA knockdown changes the fitness of a cancer cell line more than in other lines
Resource: http://www.broadinstitute.org/achilles

Fitness increased (200):
HNF4G, MDK, IFNA10, RBP2, TPO, ZNF521, STARD8, FBXW2, RPH3A, CPPED1, DSG4, DYNLL1, SLC17A4, CYP3A43, TAS2R45, CHEK2P2, SLC37A1, NIT1, SLC30A1, NAA15, MON1B, ARL3, SLC26A2, HACL1, MICA,
MAGED4B, OR3A1, SCAP, TRMT9B, IFNA7, SMAD4, SLC51B, ANAPC2, AMY2B, OR2H1, SSBP2, NLRP12, MYL12A, PDE6B, ACAT1, ATP5MC3, ADAM17, SLC18B1, DBH, IL27RA, ABCA5, CIAO1, IGFBP5, SNAPC2, DGKG,
PCDHA13, RANBP9, ANTXR2, ZNF573, CHRNB1, ARPIN-AP3S2, ZNF619, GVINP1, SCN11A, EPHB1, UVRAG, H4C11, MYL12B, VN1R5, CCND3, NRAS, MORC1, SRY, ADAM12, PTRH2, ITGAV, CDH5, SYCP2L, AGPAT3, PAWR,
LY75, YPEL2, BMP6, TLE3, AP1S3, MAGED4, ABCC11, TCEA3, RARS2, SCN1B, EGLN1, ADAMDEC1, TRPM5, YME1L1, ADAMTSL4, KIR2DS4, CCL5, TRAT1, TLE1, SLC4A7, H4C12, ST8SIA2, SLC5A3, KIF5B, CACNG2,
NEK2, ZNF79, PSIP1, CIRSR, RNMT, GABRQ, CUL9, NAPEPLD, USP20, TP53BP1, AP1G1, CCL26, TGFBR1, MFHAS1, ZBTB3, PSKH1, UQCRQ, ZNF420, IL13, VPS11, RPS6KC1, ETV1, DGKA, TNPO2, ANK1,
CLCA4, CYC1, RNF138, MSANTD2, YWHAB, ZNF658, UBXN8, UGT2B4, ST3GAL5, ZHX2, GPR143, CST11, SMAD2, ZNF658B, SPR, ATF7, RNASE6, USO1, ANXA4, PDS5B, PDAP1, IQGAP1, SNRPA1, PCDHA10, RBM15,
CD79A, RNPEP, ATP6V1C2, TCN2, PLCZ1, IL1RAP, ACOX3, PIN1P1, ZNF230, PFN4, SOX7, ALDH1A3, RIC8B, XIAP, LILRP2, PXMP4, LYZL1, PHACTR4, MAP3K21, CYP11A1, THPO, PCYOX1, EFEMP1, SYNCRIP, NPTXR,
BAAT, PTBP3, TECTA, PSEN1, SERPINA4, CHN2, EBP, ZNF692, EED, FBXL20, TP53, MBD3, NME5, PHLPP1, SLC25A23, PRDX6, SLC13A1, NES, SLC4A2, TRPV5, TMEM126B, MAP2K4, SEC23A, MTMR12, TRIM36

Fitness decreased (240):
ABHD17A, ACO2, ACR, ACTB, ACTR2, ACTR3, ADAMTS1, ADSL, AFF1, AHCYL1, AKNA, AKT2, AMDHD1, AP2M1, APEX1, ARCN1, ARF1, ARNT, ARPC4, ARPC4-TTLL3, ATF4, ATP1A1, ATP5F1D, ATP6V1B2, ATP6V1G2-DDX39B,
AZIN1, BCL2L1, BIRC5, CAD, CAPN11, CCT2, CCT5, CCT6A, CDC42, CDK9, CHRNA4, CITED2, CKAP5, CLASP2, CLSTN2, CNOT7, COG2, CRADD, CSE1L, CTNNB1, CTR9, CTSC, CUL1, CWC22, DARS1,
DCTN1, DDB1, DDX17, DDX18, DDX39B, DHH, DKC1, DLST, DOCK5, DPF2, DPYD, EEF1A1, EFTUD2, EIF3E, EIF4A3, EIF5A, EIF5AL1, EPRS1, FAU, FBN2, FBXO21, FBXW11, FERMT1, FGD1, FOXK1,
FOXL2, FUBP1, GALNS, GATA4, GATA6, GIT2, GPN3, GPS1, GRHL2, GRIK3, GRIN3A, GTF3A, H1-7, HAUS1, HLA-DQA1, HNF1B, HSPA4, HSPD1, IARS1, IARS2, IL1B, IL9R, IMPDH2, INMT, INPP5K,
ISY1, ISY1-RAB43, ITGA4, KDM3B, KRAS, KRTAP10-5, LARS1, LMNA, LOC647208, LPP, LSM2, LSM3, LSM6, LSM7, MAPK1, MAPK14, MCM2, MED1, MED12, MED14, MKX, MMP27, MTOR, MYCBP2, MYEF2,
NCBP2, NDUFA11, NIFK, NPTN, NUP155, NUP205, NUP54, NUP93, NXF1, OC90, ODC1, OGDH, OGT, OR3A2, OXSM, PAFAH1B1, PAK1IP1, PAK2, PCBP1, PDCD6IP, PI4KA, PI4KAP1, PI4KAP2, PIK3CA, PIK3R1,
PLCD3, PMPCB, PNPLA5, POFUT4, POLR2A, POLR2D, POLR2G, POLR2K, POP5, PPIE, PPP1CB, PPP1R10, PPP1R12A, PPP6C, PRDM2, PRKCI, PRKCZ, PRPF38A, PRPF8, PSMA2, PSMA4, PSMA7, PSMB3, PSMB7, PSMD12,
PSMD2, PUF60, RAB10, RAC1, RBM47, RBMX, RBMXL1, RECQL4, RFC1, RHEB, RNASEH2A, RPA3, RPAP1, RPS10, RPS10-NUDT3, RPS17, RREB1, RUVBL1, SEM1, SF3B3, SH3TC1, SKIL, SLC25A3, SLC30A7, SLC6A20,
SLC7A5, SMARCA4, SMARCB1, SMARCC1, SMU1, SNRPD1, SNRPF, SRGAP2, SRRT, SSRP1, SULT4A1, SUPT16H, SUPT6H, TAF2, TBL3, TCOF1, TEAD2, TGIF1, TNFRSF8, TNPO1, TRPM3, TSLP, TUBG1, U2SURP, UBE2L3,
UBL7, UGT2A1, USP2, USP5, UTP4, VARS1, VPS28, WNK1, YAP1, ZC3H18, ZFR, ZFYVE16, ZKSCAN4, ZNF107, ZNF497

Gene list: AGS-stomach
